# negative regulation of follicle-stimulating hormone secretion

Organism: Mus musculus
Source: Gene Ontology annotations
Aspect: biological process
Evidence codes: IEA electronic annotation; ISO sequence orthology; ISS sequence or structural similarity

Any process that stops, prevents, or reduces the frequency, rate or extent of the regulated release of follicle-stimulating hormone.

Genes annotated directly (4):
- Inha (inhibin alpha): involved in, ISO; IEA
- Crhr2 (corticotropin releasing hormone receptor 2): involved in, ISO
- Ucn2 (urocortin 2): involved in, ISO
- Inhbb (inhibin beta-B): involved in, ISS; IEA; ISO

Identifier: GO:0046882
Synonyms: down regulation of follicle-stimulating hormone secretion; down-regulation of follicle-stimulating hormone secretion; downregulation of follicle-stimulating hormone secretion; negative regulation of follicle stimulating hormone secretion
Parent terms: is a negative regulation of gonadotropin secretion; is a regulation of follicle-stimulating hormone secretion
Regulates: negatively regulates follicle-stimulating hormone secretion
